renal urate salt excretion
Bos taurus, Gene Ontology annotations

The elimination of urate salt or uric acid from peritubular capillaries (or surrounding hemolymph in invertebrates) into the renal tubules to be incorporated subsequently into the urine.

Identifier: GO:0097744
Parent terms: is a renal tubular secretion
Aspect: biological process
Evidence codes: IEA electronic annotation; ISS sequence or structural similarity

Genes annotated directly (1):
- ABCG2 (ATP binding cassette subfamily G member 2): involved in, IEA; ISS
